GO term: fusion of virus membrane with host endosome membrane
Species: Rattus norvegicus
Database: Gene Ontology annotations
Description: Fusion of a virus membrane with a host endosome membrane. Occurs after internalization of the virus through the endosomal pathway, and results in release of the virus contents into the cell.
Identifier: GO:0039654
Synonyms: fusion of virus membrane with host endosomal membrane
Parent terms: is a membrane fusion involved in viral entry into host cell
Aspect: biological process
Evidence codes: ISO sequence orthology

Genes annotated directly (1):
- Ctsl (cathepsin L): involved in, ISO
